# Dengue virus 2 membrane glycoprotein precursor M (gene: flavivirus polyprotein)

Organism: Homo sapiens
Source: Enrichr library Virus-Host PPI P-HIPSTer 2020
Set type: human proteins that interact, or are predicted to interact, with a virus or viral protein
Resource: http://phipster.org/

Genes (34):
- ACTA1 (actin alpha 1, skeletal muscle)
- ACTB (actin beta)
- APOE (apolipoprotein E)
- APP (amyloid beta precursor protein)
- BAG3 (BAG cochaperone 3)
- BAIAP2 (BAR/IMD domain containing adaptor protein 2)
- BRCA1 (BRCA1 DNA repair associated)
- CTNNB1 (catenin beta 1)
- EP300 (EP300 lysine acetyltransferase)
- FN1 (fibronectin 1)
- GRB2 (growth factor receptor bound protein 2)
- HSPA4 (heat shock protein family A (Hsp70) member 4)
- HSPA5 (heat shock protein family A (Hsp70) member 5)
- HSPA8 (heat shock protein family A (Hsp70) member 8)
- NPM1 (nucleophosmin 1)
- PKN2 (protein kinase N2)
- RAD23B (RAD23 nucleotide excision repair protein B)
- SFN (stratifin)
- SRC (SRC proto-oncogene, non-receptor tyrosine kinase)
- STAT1 (signal transducer and activator of transcription 1)
- STAT2 (signal transducer and activator of transcription 2)
- STAT3 (signal transducer and activator of transcription 3)
- STX3 (syntaxin 3)
- STX4 (syntaxin 4)
- TLN1 (talin 1)
- UBC (ubiquitin C)
- VARS1 (valyl-tRNA synthetase 1)
- YWHAB (tyrosine 3-monooxygenase/tryptophan 5-monooxygenase activation protein beta)
- YWHAE (tyrosine 3-monooxygenase/tryptophan 5-monooxygenase activation protein epsilon)
- YWHAG (tyrosine 3-monooxygenase/tryptophan 5-monooxygenase activation protein gamma)
- YWHAH (tyrosine 3-monooxygenase/tryptophan 5-monooxygenase activation protein eta)
- YWHAQ (tyrosine 3-monooxygenase/tryptophan 5-monooxygenase activation protein theta)
- YWHAZ (tyrosine 3-monooxygenase/tryptophan 5-monooxygenase activation protein zeta)
- ZSCAN10 (zinc finger and SCAN domain containing 10)
